Tibrogargan virus strain CS132: curated Gene Ontology annotations
Source: UniProt-GOA
Evidence codes: ISS sequence or structural similarity

GTPase activity (molecular function, GO:0003924)
- L (RNA-directed RNA polymerase L): enables, ISS

host cell cytoplasm (cellular component, GO:0030430)
- P (Phosphoprotein): located in, ISS
- L: located in, ISS

host cell endomembrane system (cellular component, GO:0033645)
- M (Matrix protein): located in, ISS

host cell membrane (cellular component, GO:0033644)
- G (Glycoprotein): located in, ISS

host cell nuclear membrane (cellular component, GO:0044200)
- M: located in, ISS

virion membrane (cellular component, GO:0055036)
- G: located in, ISS
- M: located in, ISS
